Organism: Gallus gallus
Source: miRDB v6.0
Method: targets predicted by MirTarget, scored from 50 to 100; a score above 80 is most likely real

Predicted targets, score 80 to 90 (48):
ABCB7, ABHD2, ACTR1A, ALKBH5, AMMECR1L, ARL9, ATAD1, ATP8A2, CIMIP1, CLTB, CNOT6L, DMD, DOC2B, ERH, ETV1, GATSL2, GCLM, HDAC4, JADE3, KIF1A, KIF3C, LIMS2, LRRC26, NAA60, NIPAL1,
NR3C2, NTM, NUFIP1, PAX9, POLD3, PPP3R1, RAD51B, RBM24, REXO2, RFC1, RGCCL, RNF149, SESN3, SLC28A3, SPTSSB, STK32A, SUZ12, SYNJ1, TMC5, TSPAN2, UBE2V1, UBFD1, XKR4

Predicted targets, score 90 to 100 (16):
- TRAM2 (translocation associated membrane protein 2)
- FGF13 (fibroblast growth factor 13)
- CCDC12 (coiled-coil domain containing 12)
- SETD5 (SET domain containing 5)
- SELENOI (selenoprotein I)
- COL8A2 (collagen type VIII alpha 2 chain)
- TAAR1 (trace amine associated receptor 1)
- PIGL (phosphatidylinositol glycan anchor biosynthesis class L)
- GRHL2 (grainyhead like transcription factor 2)
- PTPRT (protein tyrosine phosphatase, receptor type T)
- ARID1B (AT-rich interaction domain 1B)
- PAFAH1B1 (platelet activating factor acetylhydrolase 1b regulatory subunit 1)
- SH3PXD2B (SH3 and PX domains 2B)
- SRFBP1 (serum response factor binding protein 1)
- SSBP2 (single stranded DNA binding protein 2)
- INSIG2 (insulin induced gene 2)

Transcript models since retired from RefSeq, score 80 or more (40):
- XM_003643977
- XM_004936054
- XM_004946986
- XM_004946990
- XM_004946993
- XM_015276099
- XM_015276101
- XM_015278293
- XM_015285491
- XM_015285492
- XM_015286157
- XM_015287275
- XM_015287276
- XM_015287278
- XM_015287280
- XM_015287281
- XM_015289087
- XM_015289088
- XM_015289089
- XM_015289090
- XM_015289091
- XM_015289096
- XM_015289410
- XM_015293100
- XM_015294035
- XM_015294540
- XM_015294541
- XM_015294643
- XM_015295078
- XM_015295850
- XM_015296783
- XM_015296784
- XM_015296785
- XM_015296786
- XM_015296788
- XM_015296998
- XM_015296999
- XM_414938
- XM_417344
- XM_420402

microRNA: gga-miR-1690-5p
